# btbz-2 (BTB domain-containing protein)

Organism: Caenorhabditis elegans
Source: GTRD 18.06
Method: at least one ChIP-seq meta-cluster of the factor in the promoter, -1000 to +100 bp from the transcription start site

Bound genes (156):
21ur-12279 21ur-13616 akap-17A alg-5 apb-1 atp-1 B0035.20 B0393.10 C06A1.9 C07H6.2 C16D9.11 C24H12.4 C28A5.7 C30C11.14 C34C12.8 C46C2.12 C51F7.3 C51F7.4 cbp-1 cct-1 cdc-48.1 cert-1 clsp-1 cox-5A cyc-2.1
ddp-1 dnj-13 dnj-9 dnsn-1 drr-2 eef-2 eelo-2 egg-5 egl-30 ekl-4 F26F4.14 F39B2.14 F44E5.4 F44E5.5 F48A11.4 F54C9.12 F54C9.14 F54D5.18 F54D5.22 F54D5.9 F55G7.1 F56G4.6 fbxl-2 fust-1 gpap-1
H41C03.3 hat-1 his-37 his-5 his-6 his-61 his-62 his-67 his-68 hsp-110 hsp-3 iff-2 ift-43 ins-39 K01G5.10 K07D4.2 K08F11.7 K11H12.12 K11H12.13 K11H12.8 knl-3 larp-1 lig-4 lin-53 lin-54
M02F4.t1 M02F4.t2 M03C11.3 mcrs-1 mdt-19 mig-5 mir-354 mog-4 ndk-1 nhl-2 npp-18 npp-3 nra-2 nspc-17 ntl-11 pafo-1 pde-12 plrg-1 pqn-51 R04D3.t2 R04D3.t3 R06C1.4 R10E11.10 R11.t1 R11.t2
R11.t3 R12C12.13 R12C12.6 R12E2.18 ran-5 rpb-11 rpl-12 rpl-15 rpl-18A rpl-3 rpl-35 rpl-7A rpn-3 rpr-1 rps-20 rps-26 rsl-24D1 rsr-1 scpr-1 sec-61.B serp-1.1 set-16 set-21 sls-2.1 sls-2.4
sqd-1 sre-23 sri-5 T06C12.16 T10B5.3 T27A8.8 tag-340 tasp-1 tmem-107 top-2 trap-3 ttc-7 W01G7.4 W03F8.4 W04D2.14 W04D2.7 W05B2.8 wbp-4 wip-1 wve-1 Y17G9B.5 Y24D9A.10 Y24D9A.9 Y38F2AR.16 Y73B3A.23
Y82E9BR.27 Y82E9BR.3 Y82E9BR.30 ZK265.10 ZK994.7 ZK994.t2
